Organism: Homo sapiens
Source: Enrichr library GWAS Catalog 2025
Set type: genes mapped to variants associated with a trait
Resource: https://www.ebi.ac.uk/gwas

Genes (9):
ADARB2, CHRNA3, GPATCH2, KIAA0753, PCSK2, SDR9C7, STAT6, SYT9, TUB

Gene set: FAMILIAL LUNG CANCER
